# Microsatellite Instability

Organism: Rattus norvegicus
Source: Rat Genome Database disease ontology annotations
Evidence codes: IMP mutant phenotype; ISO sequence orthology

The occurrence of highly polymorphic mono- and dinucleotide MICROSATELLITE REPEATS in somatic cells. It is a form of genome instability associated with defects in DNA MISMATCH REPAIR.

Genes annotated directly (19):
- Acvr2a (activin A receptor type 2A): ISO from CTD PMID:25701956
- Arid1a (AT-rich interaction domain 1A): ISO from CTD PMID:25701956
- Bax (BCL2 associated X, apoptosis regulator): ISO from CTD PMID:25701956
- Braf (B-Raf proto-oncogene, serine/threonine kinase): ISO from CTD PMID:25701956
- Ercc1 (ERCC excision repair 1, endonuclease non-catalytic subunit): ISO from CTD PMID:37400750
- Hdac2 (histone deacetylase 2): ISO from CTD PMID:25701956
- Mir155 (microRNA 155): ISO from CTD PMID:25701956
- Mir21 (microRNA 21): ISO from CTD PMID:25701956
- Msh3 (mutS homolog 3): ISO from CTD PMID:25701956
- Msh6 (mutS homolog 6): IMP PMID:18417481; ISO from CTD PMID:25701956
- Msh6<m1Hubr>: IMP PMID:18417481
- Mthfr (methylenetetrahydrofolate reductase): ISO from CTD PMID:17350979
- Rnf43 (ring finger protein 43): ISO PMID:25344691; ISO PMID:26297255; ISO PMID:32236609
- Setd2 (SET domain containing 2, histone lysine methyltransferase): ISO from CTD PMID:25701956
- Smc2 (structural maintenance of chromosomes 2): ISO PMID:24483990
- Tarbp2 (Tarbp2 subunit of RISC loading complex): ISO from CTD PMID:25701956
- Tgfbr2 (transforming growth factor, beta receptor 2): ISO from CTD PMID:25701956
- Xpo5 (exportin 5): ISO from CTD PMID:25701956
- Xrcc1 (X-ray repair cross complementing 1): ISO from CTD PMID:37400750

Identifier: DOID:9000027
Synonyms: Replication Error Phenotype
Parent terms: is a Genomic Instability
